# mmu-miR-463-5p

Organism: Mus musculus
Source: DIANA-TarBase v9

Targets supported by HITS-CLIP (1):
Plpp5
